Organism: Homo sapiens
Source: Harmonizome dataset WikiPathways Pathways 2024
Set type: pathway
Association: protein-pathway associations from curated pathways
Measurement: association by literature curation

Genes (76):
PLCD1 ISG15 NFKB2 IKBKB PLCB2 LOC107987457 CAMP IL6 MAPK1 TNFRSF1A MAPK9 RSAD2 HRAS SP3 IFI44L MAPK13 PLCG2 MAPK8 RELB TLR8 MAPK14 NRAS JUN TLR2 JAK1
CD40 PRKCZ IFNGR1 CAMK2G OAS2 PLCB3 CXCL8 PRKCH VDR IFNG TNF MAPK11 MAPK3 PRKCA STAT1 CYP27B1 PRKCB CD40LG IFNA2 CAMK2D PRKCD PLCE1 NOD2 MAPK7 CCL2
RXRA CAMK2B PRKCE TYK2 TLR4 CAMK2A ETS1 KRAS MED1 RXRG PRKCQ DEFB4A MAPK12 PLCB4 IFNGR2 IFNAR2 PRKCG RXRB STAT2 IFI27L2 PLCB1 NFKB1 SP1 CYP24A1 DEFB4B
CAV1

Set: Non genomic actions of 1 25 dihydroxyvitamin D3
Link: https://www.wikipathways.org/pathways/WP4341.html
